# coagulation (GO:0050817)

Organism: Homo sapiens
Source: miEAA, GO Annotations indirect mature

microRNAs (2):
- hsa-let-7b-5p
- hsa-miR-1-3p
